# NONMMUG009965

Organism: Mus musculus
Source: miEAA, NPInter mature

microRNAs (3):
mmu-miR-882, mmu-miR-3473a, mmu-miR-185-5p
